# GOBP_REGULATION_OF_CYTOPLASMIC_PATTERN_RECOGNITION_RECEPTOR_SIGNALING_PATHWAY

Organism: Homo sapiens
Source: MSigDB 2026.2.Hs, GO biological process

regulation of cytoplasmic pattern recognition receptor signaling pathway

Members (153):
MUL1, ABHD8, NPLOC4, ADCY7, TKFC, TASL, PLD3, DHX33, TSPAN6, ZNFX1, LATS1, ENPP3, SEC14L1, WDFY1, TIRAP, TAX1BP1, PUM2, C1QBP, ZDHHC3, KAT2A, ZDHHC1, TARBP2, GRAMD4, HSPA1A, TNFAIP3,
BTK, PYDC2, ZNRF4, CD36, GNAS, CSNK1A1, TREML4, LAMP2, PTPRS, HDAC6, IRGM, EIF2AK2, PLCG2, BANF1, RTN4, PCBP2, TRIM65, MIR708, CASR, FAM120A, TRIM3, GBP2, HMGB1, RAB7B, PIKFYVE,
SLC15A3, TREM2, TRIM15, BRCC3, MARCHF5, USP18, NLRX1, CPTP, ABHD17A, LILRA4, IFI16, MIR4691, STMP1, SLC46A2, NAGK, FBXL2, HERC6, SYK, SLC15A4, RNF39, PUM1, GBP5, NOP53, USP50, MARK4,
SPSB3, TAB1, PRMT5, ZCCHC3, TRIM10, LYPLAL1, GPATCH3, TRIM31, HSPA8, TREX1, NEK7, ANKRD17, PPT1, RNF125, RSAD2, DDX3X, USP15, ERBIN, RIOK3, NLRC3, SMPDL3A, DHX35, AARS2, F2RL1, EGFR,
TLR9, MAPK8, SLC19A1, PRKD1, MYO1F, OGT, DDX60, CASP1, XIAP, MEFV, OASL, HERC5, BIRC3, ITCH, USP17L2, PPP6C, AKT1, ZDHHC9, FCRL3, KCNK6, PARP1, CARD8, KCNK13, PPP2CA, MAP3K7,
ZC3HAV1, HSPA1B, SRC, LYN, PRKDC, MAVS, UFD1, SLC15A2, ZDHHC18, P2RX7, MSR1, PELI2, TLR6, RNF170, LATS2, ZDHHC5, TRIM69, OR6A2, MYD88, UBQLN1, PYDC5, DHX58, BIRC2, ZDHHC12, TRIM11,
TLR4, PTPN22, AURKB

Exact source: GO:0039531
